Organism: Mus musculus
Source: MSigDB 2026.2.Mm, Mammalian Phenotype Ontology

Members (98):
- Hspg2 (perlecan (heparan sulfate proteoglycan 2))
- Prdm1 (PR domain containing 1, with ZNF domain)
- Bmpr2 (bone morphogenetic protein receptor type 2)
- Cir1
- Nkx2-5 (NK2 homeobox 5)
- Kl (klotho)
- Egr2 (early growth response 2)
- Xpnpep1 (X-prolyl aminopeptidase (aminopeptidase P) 1, soluble)
- Prmt7 (protein arginine N-methyltransferase 7)
- Col4a2 (collagen, type IV, alpha 2)
- Pcdha9 (protocadherin alpha 9)
- Cyp26b1 (cytochrome P450, family 26, subfamily b, polypeptide 1)
- Galnt1 (polypeptide N-acetylgalactosaminyltransferase 1)
- Ssr1 (signal sequence receptor, alpha)
- Wdpcp (WD repeat containing planar cell polarity effector)
- Chtop (chromatin target of PRMT1)
- Adamtsl2 (ADAMTS-like 2)
- Trappc9 (trafficking protein particle complex 9)
- Rbpj (recombination signal binding protein for immunoglobulin kappa J region)
- Hbegf (heparin-binding EGF-like growth factor)
- Ackr3 (atypical chemokine receptor 3)
- Smad6 (SMAD family member 6)
- H13 (histocompatibility 13)
- Ssr2 (signal sequence receptor, beta)
- Efna1 (ephrin A1)
- Dock1 (dedicator of cytokinesis 1)
- Tgfb2 (transforming growth factor, beta 2)
- Chst11 (carbohydrate sulfotransferase 11)
- Fuz (fuzzy planar cell polarity protein)
- Tll1 (tolloid-like)
- Mgp (matrix Gla protein)
- Efnb2 (ephrin B2)
- Matr3 (matrin 3)
- Invs (inversin)
- Sh3pxd2a (SH3 and PX domains 2A)
- Foxc1 (forkhead box C1)
- Idua (iduronidase, alpha-L)
- Hoxa3 (homeobox A3)
- Tbx1 (T-box 1)
- Klf3 (Kruppel-like transcription factor 3 (basic))
- 4933434E20Rik
- Myh10 (myosin, heavy polypeptide 10, non-muscle)
- Capza2 (capping actin protein of muscle Z-line subunit alpha 2)
- Cybb (cytochrome b-245, beta polypeptide)
- Trim45 (tripartite motif-containing 45)
- Prrc2b (proline-rich coiled-coil 2B)
- Hras (Hras proto-oncogene, GTPase)
- Sos1 (SOS Ras/Rac guanine nucleotide exchange factor 1)
- D930028M14Rik (RIKEN cDNA D930028M14 gene)
- Slc5a7 (solute carrier family 5 (choline transporter), member 7)
- Ets1 (Ets proto-oncogene 1, transcription factor)
- Tnf (tumor necrosis factor)
- Sox4 (SRY (sex determining region Y)-box 4)
- Cxcr4 (C-X-C motif chemokine receptor 4)
- Ntrk3 (neurotrophic tyrosine kinase, receptor, type 3)
- Dnah11 (dynein, axonemal, heavy chain 11)
- Cplane1 (ciliogenesis and planar polarity effector 1)
- Wrn (Werner syndrome RecQ like helicase)
- Gata5 (GATA binding protein 5)
- Fgfrl1 (fibroblast growth factor receptor-like 1)
- Nfatc1 (nuclear factor of activated T cells, cytoplasmic, calcineurin dependent 1)
- Camsap3 (calmodulin regulated spectrin-associated protein family, member 3)
- Gata4 (GATA binding protein 4)
- Zfpm2 (zinc finger protein, multitype 2)
- Egfr (epidermal growth factor receptor)
- Plce1 (phospholipase C, epsilon 1)
- Cc2d2a (coiled-coil and C2 domain containing 2A)
- Notch1 (notch 1)
- Anks6 (ankyrin repeat and sterile alpha motif domain containing 6)
- Tfap2a (transcription factor AP-2, alpha)
- Tbc1d32 (TBC1 domain family, member 32)
- Eln (elastin)
- Kras (Kras proto-oncogene, GTPase)
- Actn2 (actinin alpha 2)
- Adam17 (a disintegrin and metallopeptidase domain 17)
- Tulp4 (TUB like protein 4)
- Vgll4 (vestigial like family member 4)
- Adam19 (ADAM metallopeptidase domain 19)
- Kcnj8 (potassium inwardly-rectifying channel, subfamily J, member 8)
- B9d2 (B9 protein domain 2)
- Pierce1 (piercer of microtubule wall 1)
- Spp1 (secreted phosphoprotein 1)
- Setd5 (SET domain containing 5)
- Lbx1 (ladybird homeobox 1)
- Ehbp1l1 (EH domain binding protein 1-like 1)
- Phc1 (polyhomeotic 1)
- Hey2 (hairy/enhancer-of-split related with YRPW motif 2)
- Ntf3 (neurotrophin 3)
- Kctd15 (potassium channel tetramerisation domain containing 15)
- Gja1 (gap junction protein, alpha 1)
- Tcf7l2 (transcription factor 7 like 2, T cell specific, HMG box)
- Brd2 (bromodomain containing 2)
- Cyfip2 (cytoplasmic FMR1 interacting protein 2)
- Hoxa1 (homeobox A1)
- Nos3 (nitric oxide synthase 3, endothelial cell)
- Mus81 (MUS81 structure-specific endonuclease subunit)
- Adamts19 (ADAM metallopeptidase with thrombospondin type 1 motif 19)
- Hectd1 (HECT domain E3 ubiquitin protein ligase 1)

Gene set: MP_ABNORMAL_SEMILUNAR_VALVE_MORPHOLOGY
any structural anomaly of the valves that gate the flow of blood from the ventricles into the aorta and pulmonary trunk
Exact source: MP:0002746
